Organism: Homo sapiens
Source: Harmonizome dataset GeneRIF Biological Term Annotations
Set type: biological term
Association: gene-biological term associations from literature-supported statements describing functions of genes
Measurement: association by literature curation

Genes (36):
ADA, APP, ATMIN, BMP2, C21orf91, CHRNA7, CLDN10, CNTN2, CRK, CXCL8, EIF4G2, FGA, GDF15, HNF4A, HNRNPK, IL1B, KIAA0586, MC1R, MIR140, MT-CYB, MT-ND5, MTFR1, NR2F1, NR2F2, PLAU,
PLCB1, PRNP, REL, RNF13, RPE65, SHOX, SOX10, SUOX, TNFAIP8, TPH1, VEGFD

Set: chicken
